Organism: Homo sapiens
Source: GTRD 20.06
Method: at least one ChIP-seq meta-cluster of the factor in the promoter, -1000 to +100 bp from the transcription start site

Bound genes (47):
- HDAC7 (histone deacetylase 7)
- MOCS3 (molybdenum cofactor synthesis 3)
- KCTD10 (potassium channel tetramerization domain containing 10)
- RPL17 (ribosomal protein L17)
- NCAPD2 (non-SMC condensin I complex subunit D2)
- RPL17-C18orf32 (RPL17-C18orf32 readthrough)
- MTBP (MDM2 binding protein)
- UBC (ubiquitin C)
- KAT5 (lysine acetyltransferase 5)
- TECPR1 (tectonin beta-propeller repeat containing 1)
- ITGB3BP (integrin subunit beta 3 binding protein)
- LRRC23 (leucine rich repeat containing 23)
- ENSG00000272801
- ATP1A3 (ATPase Na+/K+ transporting subunit alpha 3)
- TMEM248 (transmembrane protein 248)
- UBE3B (ubiquitin protein ligase E3B)
- COQ10B (coenzyme Q10B)
- ENSG00000273433
- RAB11A (RAB11A, member RAS oncogene family)
- ENSG00000258077
- DPM1 (dolichyl-phosphate mannosyltransferase subunit 1, catalytic)
- NR2F1 (nuclear receptor subfamily 2 group F member 1)
- CHD2 (chromodomain helicase DNA binding protein 2)
- MRPL13 (mitochondrial ribosomal protein L13)
- STARD5 (StAR related lipid transfer domain containing 5)
- CCNI (cyclin I)
- TMEM125 (transmembrane protein 125)
- EFCAB7 (EF-hand calcium binding domain 7)
- ENSG00000249996
- VDR (vitamin D receptor)
- MRPL51 (mitochondrial ribosomal protein L51)
- SMG6 (SMG6 nonsense mediated mRNA decay factor)
- RNF148 (ring finger protein 148)
- CIC (capicua transcriptional repressor)
- BRI3 (brain protein I3)
- HOXA3 (homeobox A3)
- ZCCHC2 (zinc finger CCHC-type containing 2)
- MTND3P20 (MT-ND3 pseudogene 20)
- ENSG00000232144
- RHBDF1 (rhomboid 5 homolog 1)
- Z95114.4
- AP1G1 (adaptor related protein complex 1 subunit gamma 1)
- LRP6 (LDL receptor related protein 6)
- MIR5188 (microRNA 5188)
- AC093523.1
- BTG3-AS1 (BTG3 antisense RNA 1)
- MTCO3P31 (MT-CO3 pseudogene 31)

Factor: CDX1 (caudal type homeobox 1)
